Organism: Homo sapiens
Source: miEAA, NPInter mature

microRNAs (2):
hsa-miR-185-3p, hsa-miR-4306

microRNA set: RP11-24N18.1
